iron deficiency anemia
Xenopus tropicalis, Alliance of Genome Resources disease annotations

A microcytic anemia that is characterized by pallor, fatigue, lightheadedness, and weakness and has material basis in low total body iron causing impaired synthesis of red blood cells.

Identifier: DOID:11758
Synonyms: iron deficiency anemias
Parent terms: is a hypochromic microcytic anemia; is a iron metabolism disease; is a nutritional deficiency disease
Evidence codes: IEA electronic annotation

Associated genes (63):
- mhc1-uba1.2 (major histocompatibility complex, class 1, UB alpha chain, subfamily 1, member 2): implicated via orthology, IEA based on HFE (Hsa)
- mhc1-uba7.3 (major histocompatibility complex, class 1, UB alpha chain, subfamily 7, member 3): implicated via orthology, IEA based on HFE (Hsa)
- LOC108644479 (C-reactive protein): marker via orthology, IEA based on Crp (Rno)
- fn1 (fibronectin 1): marker via orthology, IEA based on Fn1 (Rno)
- LOC100494645 (C-reactive protein): marker via orthology, IEA based on Crp (Rno)
- XB5728872 (cystatin-like): marker via orthology, IEA based on Cst3 (Rno)
- mhc1-uba7.6 (major histocompatibility complex, class 1, UB alpha chain, subfamily 7, member 6): implicated via orthology, IEA based on HFE (Hsa)
- itga2 (integrin subunit alpha 2): implicated via orthology, IEA based on ITGA2 (Hsa)
- mhc1-uba5 (major histocompatibility complex, class 1, UB alpha chain, subfamily 5): implicated via orthology, IEA based on HFE (Hsa)
- LOC100492409 (solute carrier family 40 member 1): implicated via orthology, IEA based on slc40a1 (Dre)
- mhc1-uba7.5 (major histocompatibility complex, class 1, UB alpha chain, subfamily 7, member 5): implicated via orthology, IEA based on HFE (Hsa)
- mhc1-uba15 (major histocompatibility complex, class 1, UB alpha chain, subfamily 15): implicated via orthology, IEA based on HFE (Hsa)
- LOC101730495 (C-reactive protein): marker via orthology, IEA based on Crp (Rno)
- hamp (hepcidin 1): marker via orthology, IEA based on Hamp (Rno)
- gpx1 (glutathione peroxidase 1): implicated via orthology, IEA based on GPX1 (Hsa) | marker via orthology, IEA based on Gpx1 (Rno)
- c1qa (complement C1q A chain): marker via orthology, IEA based on C1qa (Rno)
- MGC108147 (MGC108147 protein): marker via orthology, IEA based on Crp (Rno)
- atp7a (ATPase copper transporting alpha): marker via orthology, IEA based on Atp7a (Rno)
- XB990108 (cystatin-like): marker via orthology, IEA based on Cst3 (Rno)
- crp.1 (C-reactive protein, pentraxin-related, gene 1): marker via orthology, IEA based on Crp (Rno)
- mhc1-uba16.2 (major histocompatibility complex, class 1, UB alpha chain, subfamily 16 member 2): implicated via orthology, IEA based on HFE (Hsa)
- slc40a1 (solute carrier family 40 (iron-regulated transporter), member 1): implicated via orthology, IEA based on slc40a1 (Dre)
- mhc1-uba12 (major histocompatibility complex, class 1, UB alpha chain, subfamily 12): implicated via orthology, IEA based on HFE (Hsa)
- app (amyloid beta precursor protein): marker via orthology, IEA based on App (Rno)
- mhc1-uba16.3 (major histocompatibility complex, class 1, UB alpha chain, subfamily 16, member 3): implicated via orthology, IEA based on HFE (Hsa)
- slc11a2 (solute carrier family 11 member 2): implicated via orthology, IEA based on smf-3 (Cel) | marker via orthology, IEA based on Slc11a2 (Rno)
- mhc1-uba13.2 (major histocompatibility complex, class 1, UB alpha chain, subfamily 13, member 2): implicated via orthology, IEA based on HFE (Hsa)
- tf (transferrin): implicated via orthology, IEA based on TF (Hsa)
- mhc1-uba4 (major histocompatibility complex, class 1, UB alpha chain, subfamily 4): implicated via orthology, IEA based on HFE (Hsa)
- LOC100490829 (C-reactive protein): marker via orthology, IEA based on Crp (Rno)
- LOC100489587 (C-reactive protein): marker via orthology, IEA based on Crp (Rno)
- mhc1-uba13.4 (major histocompatibility complex, class 1, UB alpha chain, subfamily 13, member 4): implicated via orthology, IEA based on HFE (Hsa)
- slc11a1 (solute carrier family 11 member 1): implicated via orthology, IEA based on smf-3 (Cel)
- XB5886928 (uncharacterized XB5886928): marker via orthology, IEA based on Crp (Rno)
- pon2 (paraoxonase 2): marker via orthology, IEA based on PON1 (Hsa)
- LOC100487769 (C-reactive protein): marker via orthology, IEA based on Crp (Rno)
- mhc1-uda (major histocompatibility complex, class 1, UD alpha chain): implicated via orthology, IEA based on HFE (Hsa)
- cst8 (cystatin-C): marker via orthology, IEA based on Cst3 (Rno)
- LOC100490728 (major histocompatibility complex class I-related gene protein-like): implicated via orthology, IEA based on HFE (Hsa)
- mhc1-uba6 (major histocompatibility complex, class 1, UB alpha chain, subfamily 6, member 1): implicated via orthology, IEA based on HFE (Hsa)
- mhc1-uca (major histocompatibility complex, class 1, UC alpha chain): implicated via orthology, IEA based on HFE (Hsa)
- XB5810166 (uncharacterized XB5810166): marker via orthology, IEA based on Crp (Rno)
- mhc1-uba13.3 (major histocompatibility complex, class 1, UB alpha chain, subfamily 13, member 3): implicated via orthology, IEA based on HFE (Hsa)
- azgp1 (provisional) (alpha-2-glycoprotein 1, zinc-binding (provisional)): implicated via orthology, IEA based on HFE (Hsa)
- apcs.3 (amyloid P component, serum gene 1): marker via orthology, IEA based on Crp (Rno)
- LOC100489659 (C-reactive protein): marker via orthology, IEA based on Crp (Rno)
- LOC100489750 (C-reactive protein): marker via orthology, IEA based on Crp (Rno)
- kat5 (K(lysine) acetyltransferase 5): marker via orthology, IEA based on Kat5 (Rno)
- ireb2 (iron responsive element binding protein 2): marker via orthology, IEA based on Ireb2 (Rno)
- tnf (tumor necrosis factor): implicated via orthology, IEA based on TNF (Hsa)
- mhc1-uba14 (major histocompatibility complex, class 1, UB alpha chain, subfamily 14): implicated via orthology, IEA based on HFE (Hsa)
- mhc1-uba7.4 (major histocompatibility complex, class 1, UB alpha chain, subfamily 7, member 4): implicated via orthology, IEA based on HFE (Hsa)
- mhc1-uba13 (major histocompatibility complex, class 1, UB alpha chain, subfamily 13, member 1): implicated via orthology, IEA based on HFE (Hsa)
- apcs.2 (amyloid P component, serum, gene 2): marker via orthology, IEA based on Crp (Rno)
- mhc1-uba7.2 (major histocompatibility complex, class 1, UB alpha chain, subfamily 7, member 2): implicated via orthology, IEA based on HFE (Hsa)
- mr1l (major histocompatibility complex, class I-related like): implicated via orthology, IEA based on HFE (Hsa)
- slc4a1 (solute carrier family 4 member 1 (Diego blood group)): marker via orthology, IEA based on Slc4a1 (Rno)
- gsr (glutathione reductase): marker via orthology, IEA based on GSR (Hsa)
- il6 (interleukin 6): marker via orthology, IEA based on Il6 (Rno)
- mhc1-uba2.2 (major histocompatibility complex, class 1, UB alpha chain, subfamily 2, member 2): implicated via orthology, IEA based on HFE (Hsa)
- crp.2 (C-reactive protein, pentraxin-related, gene 2): marker via orthology, IEA based on Crp (Rno)
- mhc1-uaa (major histocompatibility complex, class I, UA alpha chain): implicated via orthology, IEA based on HFE (Hsa)
- mhc1-uba16 (major histocompatibility complex, class 1, UB alpha chain, subfamily 16, member 1): implicated via orthology, IEA based on HFE (Hsa)
